# abnormal muscle morphology

Organism: Mus musculus (genes given as human orthologs)
Source: Harmonizome dataset MPO Gene-Phenotype Associations
Set type: phenotype
Association: gene-phenotype associations from phenotyping studies of knockout mice
Measurement: association by various assays depending on phenotype

any structural anomaly of the contractile tissue that produces movement in animals (Mammalian Phenotype Ontology, MP_0002108)

Genes (658):
COL12A1, DUSP1, WASF2, AGTR2, SIRT7, MARVELD2, GSC, CREB1, NPRL3, HIP1, SCN8A, HRC, MTM1, MBNL1, TXNRD2, EDN1, CAV1, HOPX, UCHL3, MYOD1, LGALS1, KY, MSGN1, ACTN3, CFLAR,
TEAD1, MAP2K5, SPTBN1, DLX5, SGCA, HHEX, FOXN1, PPP3CB, SGCB, LAMC1, MMP14, FHOD3, FENDRR, HTR3A, SH3PXD2B, CAPN6, MT-CO1, DLL4, FZD4, GJD4, GJC1, FST, CD86, XBP1, NTRK1,
NRG1, CERT1, SAMD4A, PITX2, WNT10B, SMYD1, CACNA1H, MOSPD3, FMOD, TLL2, SMN1, GAB1, NCOA3, LTBP1, MET, NOTCH2, CDKN1B, RYR1, TPM3, PFKM, BARX2, XK, HTR2B, CTNS, CYBB,
MESP2, CHAT, SLIT3, MAN2B1, MYCBP2, IGF2BP1, BMAL1, ILF3, CCM2, ESR1, RXRA, PSAP, RET, CEBPB, HEXB, GAA, ARID5B, OCLN, NDRG1, MMP9, MCOLN1, EGLN2, MYL11, THBS2, PDLIM5,
DNASE2, LMNA, COL6A1, PCOLCE, MSTN, CACNB1, CRYAB, PPARGC1A, PAX1, DOCK3, EIF2AK4, MEST, IER3, GATA4, PEPD, HTRA2, MEGF8, PLXND1, ZFAND5, KALRN, IFNG, CSRP3, CACNA2D2, HOXC4, DST,
FGF10, MAP1S, ECEL1, ABCA5, SRL, DCN, EPG5, SEC61A1, RAF1, MYH4, ZFPM2, FKBP1A, DUSP6, STAG1, CPAP, TRPM2, IGHMBP2, SCN5A, FOXK1, MUSK, DMPK, MAPK14, CLU, SRPK3, HTR2A,
RBM20, CYP51A1, SIX1, ADAM17, ANKRD2, LEPR, OBSCN, LEP, ANGPT1, CALD1, TBCE, FGFR2, ELN, WFIKKN2, CACNA1C, CACNB3, VAV3, MYL2, PMP22, MRTFB, RND3, MAP3K3, FOXH1, ARID1A, KAT6B,
DHRS7B, DNAH11, NPR2, SHH, NCOA6, CCL13, SMAD7, NEK6, TCAP, PDX1, DNM1L, CACNA1S, CLCN1, ARAF, BCL2, MYOCD, TAB1, CALR, PKD1, BMP10, TTN, WT1, EIF4H, SLC18A3, PLEKHA1,
NPPB, CSNK2A1, ITGA7, HIF1A, JPH1, PROS1, ETV1, IGF1, TWIST1, S1PR1, MED30, ZFP36L1, PARL, PBX1, RPS6KB1, HAND1, NFATC3, PAX3, CFL2, MGAT2, BACE1, GDNF, MYH1, DAG1, NACA,
MYLK3, PHIP, ASL, ALX4, SLC2A4, TNNT3, SOS1, MNX1, ERBB4, TMOD1, DMRT2, FES, COL3A1, HOXC10, GATA5, EFEMP2, ACTA1, MEG3, ATP2A1, LOX, ARSB, TCF15, GPR4, MYCN, KIFAP3,
EPHB4, FOXM1, FXR1, AFG3L2, BGN, JARID2, UBE4B, ADM, PNPLA2, HDAC2, MED1, FBXO32, TNNT2, POMGNT1, SUN1, PPP3CA, MYL7, NFAT5, MKX, HOXA3, TRIM55, PDLIM3, NOTCH3, SOX15, INHBB,
SCX, EMD, GTF2IRD1, NOS1, EDNRA, NGF, FKRP, LTN1, DNM3OS, ZDHHC13, PIK3CG, MYMK, MYOG, HADHA, LAMA4, LTBP4, BMP4, HEXIM1, DMD, AGT, HOXA2, DTNA, MEN1, PLEC, DLL3,
KDM3A, TMSB4X, MAP3K7, MFSD8, ESR2, FUZ, SERP1, TGFB1, CHKB, RUNX3, ADGRG6, NKX2-5, PRDM1, TNNI3, RBL2, INPP5D, PTPRJ, ENPP1, CTH, ROBO4, CDH2, EPC1, AHSG, STK11, TK2,
KL, WDR35, NODAL, MRTFA, STAC3, MIR208A, PRKG1, TWIST2, PGR, CHD2, LRP1, INSR, KRAS, HBEGF, EFEMP1, GRK2, FOXO1, ACVRL1, BAG3, MYO18B, REN, WDR19, FGF6, ATXN1, UBR1,
LMO7, IGF1R, LARGE1, RAMP2, NRP1, TRIM63, GFRA1, RPS6KA2, DOCK1, CALCRL, FGFRL1, CSRP2, SLC6A6, ADORA2A, GYS1, COL6A3, GAN, TEK, YWHAE, ADIPOQ, JMJD6, THBS1, AKAP13, XDH, VCL,
PITX1, TGFBR1, SMTNL1, PPARG, MYF6, TTPA, VPS54, PDCD10, HBA1, CTNNA3, MBNL3, NPPA, SCYL1, ERBB3, DNM2, WNK1, CASQ2, ALPL, PTRH2, GJA1, PTPN11, H6PD, JPH2, CXCR4, JUP,
COL1A2, DYSF, SCN4A, DNAJC5, CSF1, TMEM204, CISD2, HEY2, BTAF1, HLX, PPARA, COL15A1, MYF5, FBN1, AHR, EPO, HSPG2, INHBA, CHRNE, AGRN, FREM1, ALDH1A2, NCF1, VCP, NTF3,
HNF1A, HOXD13, MYOZ2, FNIP1, TP53, LAMA2, CDKN1C, FBN2, ITGAV, APH1A, RER1, HIF3A, LPAR4, CASQ1, PLA2G4A, MAML1, KDM6A, LBX1, HOXB1, ACKR3, ZMPSTE24, NOG, PTPRB, CASP8, CAV2,
HMBS, FLNC, SYT7, NEB, LMNB1, ADCYAP1, HIF1AN, USP14, IHH, SYNE1, PTCD2, UBP1, ACADS, POLG, RELA, BCKDK, MPZL3, MYBPC3, ABL1, ARHGAP1, MTMR14, EWSR1, ATP7A, IGFBP3, SGPL1,
IL6, ACADM, ACADVL, MGP, MAPK7, HOXB4, RIPPLY2, DLX2, SLC8A3, MED24, TRIM32, COL14A1, TNMD, EDNRB, ITPA, LPL, DLL1, PTEN, SKI, SHC1, PIK3CA, PAX7, HSD17B7, MECOM, SERPIND1,
HSPD1, MEF2C, CLIP3, ITGB1, FGF16, GRB10, KLF15, VAV2, CYP11B1, RAPGEF1, BAZ1B, SNAP25, SOD2, TIPARP, COL13A1, ANO1, CRK, TGFA, MBNL2, MYC, COL19A1, RRM2B, WFIKKN1, HADHB, POR,
NGFR, RBP4, NMNAT2, BACH1, ACTC1, MYOZ1, VDAC3, HAS2, LDB3, TP63, AKT1, TBX15, TBX1, MPV17, PLA2G6, ACVR1, CAV3, PRKAB2, GARS1, SLC8A1, FOXJ3, ERBB2, TMEM100, INPP5K, TRIO,
KMT2A, CASR, MB, GBE1, PDGFRA, PLOD1, NR1D1, DES, DISP1, ANKRD17, BCAR1, COMP, LATS2, PHEX, MYT1, RB1CC1, PKP2, PARVA, PDPN, HAND2, PDC, TREX1, NR2F2, PTCH1, ATE1,
TRAF2, EGR3, MYH10, ROCK1, AKAP12, KIF7, CD47, ANKH, PRKCD, MPO, AGTPBP1, ERCC1, TGFBR3, CXCL12, WASF1, NEURL2, TERC, SGCG, SGCD, XIRP2, PCSK1, TRDN, PIK3R1, IDUA, HOXB2,
VEGFA, DAAM1, BIN1, LUM, HOXD12, NOTCH1, FGFR1, AR, NF1, PDGFB, ALS2, TLN2, TRIM54, SMAD5, PAX9, CHRNG, IFRD1, PLIN1, CAMK2D, MYH6, EGLN1, CCN3, EP300, CYP11A1, ENG,
APP, MTOR, FN1, SOX7, RYR2, BCL6, SSPN, BUB1B, CXADR, GLI2, MEOX2, MYH11, SYPL2, EFNB2, OVOL2, RAPGEF4, EYA1, CAPN3, RTEL1, OTX2, SLC4A4, KLF2, ADAM12, TGFB2, FADD,
EEF1A2, SELENON, RBPJ, MYOF, ADAM19, CLP1, XIRP1, TRIM72

Link: http://www.informatics.jax.org/searches/Phat.cgi?id=MP:0002108
